HS742T BREAST
Homo sapiens, Enrichr library Cancer Cell Line Encyclopedia

Set type: genes highly expressed in a cancer cell line relative to other lines
Resource: https://portals.broadinstitute.org/ccle/home

Genes (147):
- ADAM33 (ADAM metallopeptidase domain 33)
- ADAMTS6 (ADAM metallopeptidase with thrombospondin type 1 motif 6)
- ADAMTSL1 (ADAMTS like 1)
- ADGRL4 (adhesion G protein-coupled receptor L4)
- ANGPTL1 (angiopoietin like 1)
- ANGPTL4 (angiopoietin like 4)
- APOBEC3F (apolipoprotein B mRNA editing enzyme catalytic subunit 3F)
- ASPN (asporin)
- AZGP1P1 (AZGP1 pseudogene 1)
- B3GALT2 (beta-1,3-galactosyltransferase 2)
- BDKRB1 (bradykinin receptor B1)
- BDNF-AS (BDNF antisense RNA)
- BST1 (bone marrow stromal cell antigen 1)
- C3orf80 (chromosome 3 open reading frame 80)
- CALCOCO1 (calcium binding and coiled-coil domain 1)
- CD248 (CD248 molecule)
- CERCAM (cerebral endothelial cell adhesion molecule)
- CH25H (cholesterol 25-hydroxylase)
- CNN1 (calponin 1)
- CNTN3 (contactin 3)
- COG6 (component of oligomeric golgi complex 6)
- COL15A1 (collagen type XV alpha 1 chain)
- COX7A1 (cytochrome c oxidase subunit 7A1)
- CPXM2 (carboxypeptidase X, M14 family member 2)
- CRLF1 (cytokine receptor like factor 1)
- CTIF (cap binding complex dependent translation initiation factor)
- DACT1 (dishevelled binding antagonist of beta catenin 1)
- DCLK2 (doublecortin like kinase 2)
- DCN (decorin)
- DNM3OS (DNM3 opposite strand/antisense RNA)
- DOK5 (docking protein 5)
- DRP2 (dystrophin related protein 2)
- ESM1 (endothelial cell specific molecule 1)
- FAP (fibroblast activation protein alpha)
- FBLN5 (fibulin 5)
- FGF2 (fibroblast growth factor 2)
- FGF7 (fibroblast growth factor 7)
- FGL2 (fibrinogen like 2)
- FIBIN (fin bud initiation factor homolog)
- FNDC1 (fibronectin type III domain containing 1)
- GALNT15 (polypeptide N-acetylgalactosaminyltransferase 15)
- GREM1 (gremlin 1, DAN family BMP antagonist)
- GRIA3 (glutamate ionotropic receptor AMPA type subunit 3)
- HAPLN1 (hyaluronan and proteoglycan link protein 1)
- HAPLN3 (hyaluronan and proteoglycan link protein 3)
- HAS2 (hyaluronan synthase 2)
- HOXC8 (homeobox C8)
- HSD11B1 (hydroxysteroid 11-beta dehydrogenase 1)
- HSPB6 (heat shock protein family B (small) member 6)
- HSPB7 (heat shock protein family B (small) member 7)
- HTR1F (5-hydroxytryptamine receptor 1F)
- HTR2A (5-hydroxytryptamine receptor 2A)
- HTR7P1 (5-hydroxytryptamine receptor 7 pseudogene 1)
- HTRA4 (HtrA serine peptidase 4)
- IGFBP5 (insulin like growth factor binding protein 5)
- IGIP (IgA inducing protein)
- IL11 (interleukin 11)
- IL33 (interleukin 33)
- ISLR (immunoglobulin superfamily containing leucine rich repeat)
- ITGBL1 (integrin subunit beta like 1)
- KCNJ8 (potassium inwardly rectifying channel subfamily J member 8)
- KCNK2 (potassium two pore domain channel subfamily K member 2)
- KCTD16 (potassium channel tetramerization domain containing 16)
- KRT33B (keratin 33B)
- KRT34 (keratin 34)
- KRTAP1-1 (keratin associated protein 1-1)
- KRTAP1-5 (keratin associated protein 1-5)
- KRTAP4-12 (keratin associated protein 4-12)
- LACC1 (laccase domain multifunctional purine nucleosidase 1)
- LAMA2 (laminin subunit alpha 2)
- LINC00102 (long independently transcribed non-coding RNA 102)
- LINC02915 (long independently transcribed non-coding RNA 2915)
- LOC100130452 (uncharacterized LOC100130452)
- LOC100506874
- LOC100506941
- LOC100507165
- LOC100507257
- LOC100507632
- LOC255480
- LOC440132
- LOC643650
- LRP1 (LDL receptor related protein 1)
- LRRC15 (leucine rich repeat containing 15)
- LRRC17 (leucine rich repeat containing 17)
- LRRC2 (leucine rich repeat containing 2)
- MASP1 (MBL associated serine protease 1)
- MEDAG (mesenteric estrogen dependent adipogenesis)
- MEG3 (maternally expressed 3)
- MFAP5 (microfibril associated protein 5)
- MGARP (mitochondria localized glutamic acid rich protein)
- MXRA8 (matrix remodeling associated 8)
- MYCT1 (MYC target 1)
- MYH1 (myosin heavy chain 1)
- MYH2 (myosin heavy chain 2)
- NAALADL1 (N-acetylated alpha-linked acidic dipeptidase like 1)
- NOX4 (NADPH oxidase 4)
- NPR3 (natriuretic peptide receptor 3)
- NR2F1-AS1 (NR2F1 regulatory antisense RNA 1)
- P2RY14 (purinergic receptor P2Y14)
- P4HA1 (prolyl 4-hydroxylase subunit alpha 1)
- P4HA3 (prolyl 4-hydroxylase subunit alpha 3)
- PAMR1 (peptidase domain containing associated with muscle regeneration 1)
- PAPPA2 (pappalysin 2)
- PCDH10 (protocadherin 10)
- PDCD1LG2 (programmed cell death 1 ligand 2)
- PDE11A (phosphodiesterase 11A)
- PID1 (phosphotyrosine interaction domain containing 1)
- PLAC9 (placenta associated 9)
- PLD5 (phospholipase D family member 5)
- PLK3 (polo like kinase 3)
- PLN (phospholamban)
- PLXNA3 (plexin A3)
- PODNL1 (podocan like 1)
- POSTN (periostin)
- PSG4 (pregnancy specific beta-1-glycoprotein 4)
- PSG5 (pregnancy specific beta-1-glycoprotein 5)
- PTGIS (prostaglandin I2 synthase)
- PTGS2 (prostaglandin-endoperoxide synthase 2)
- RCN3 (reticulocalbin 3)
- RUSC2 (RUN and SH3 domain containing 2)
- SCN9A (sodium voltage-gated channel alpha subunit 9)
- SCRG1 (stimulator of chondrogenesis 1)
- SERPING1 (serpin family G member 1)
- SFRP4 (secreted frizzled related protein 4)
- SGCD (sarcoglycan delta)
- SH3PXD2A (SH3 and PX domains 2A)
- SHC3 (SHC adaptor protein 3)
- SLC4A4 (solute carrier family 4 member 4)
- SMIM43 (small integral membrane protein 43)
- SNORD114-3 (small nucleolar RNA, C/D box 114-3)
- SPATA9 (spermatogenesis associated 9)
- SSTR1 (somatostatin receptor 1)
- SULF1 (sulfatase 1)
- SYNPO2 (synaptopodin 2)
- SYNPO2L (synaptopodin 2 like)
- TBX5 (T-box transcription factor 5)
- THBS2 (thrombospondin 2)
- TMEM204 (transmembrane protein 204)
- TNFAIP6 (TNF alpha induced protein 6)
- TNFSF4 (TNF superfamily member 4)
- TNS1 (tensin 1)
- TWIST2 (twist family bHLH transcription factor 2)
- VEPH1 (ventricular zone expressed PH domain containing 1)
- XG (Xg glycoprotein (Xg blood group))
- XK (X-linked Kx blood group antigen, Kell and VPS13A binding protein)
- YIPF5 (Yip1 domain family member 5)
- ZCWPW2 (zinc finger CW-type and PWWP domain containing 2)
